Organism: Homo sapiens
Source: miEAA, NPInter mature

microRNAs (1):
hsa-miR-125b-5p

microRNA set: circPVT1
